Organism: Homo sapiens
Source: ChEA3 tissue library, brain
Content: genes co-expressed with the factor in samples of this tissue

Co-expressed genes (300):
UNC80, KCNMA1, SYNE1, PCLO, HERC1, PDE4DIP, RYR2, ARHGEF12, LRRC7, DLG2, GRM5, MRTFB, MYO5A, LRP1B, GRIN2B, LONRF2, STXBP5L, AKAP11, KCNB1, C4orf50, AJAP1, NTRK3, SLC4A10, FMN1, GRIA2,
KCNH1, SCN8A, ZNF483, KALRN, NEGR1, NALCN, WDFY3, NRXN1, STXBP5, SCN2A, HIVEP2, SPTBN1, CDKL5, SORL1, VPS13D, DOCK3, ATXN1, DOCK9, ADGRB3, TTN, TMOD2, MYCBP2, SMARCA2, SGIP1, AP000769.1,
SLC8A1, SMG1, MACF1, CACNA1C, KCTD16, REPS2, GRIN2A, CACNA1E, FRRS1L, ARHGAP26, ARHGAP20, NBEA, SYT16, MCF2L2, ARHGAP21, PEX5L, ANK2, MAGI2, ARFGEF3, CACNB4, VPS13C, ERICH3, CSMD1, ANK3, FRMPD4,
LRRK2, NR3C2, GXYLT1P3, FRY, NEDD4, SAMD12, KPNA5, DST, GUCY1A2, SORBS1, KCNS2, GRIK2, GABRA2, PLCB1, PCDH9, FUT9, BLTP1, LSAMP, EPHA6, KCNQ5, GABRA4, TNR, DLGAP2, UBR3, PDZD2,
DGKI, SCN1A, SLC24A2, CADM2, PPFIA2, MEF2C, JAKMIP1, RIMS1, NF1, BLOC1S6, LYST, CLASP2, ERC2, MAP2, SPTAN1, LRFN5, BMPR2, GRIA3, DPY19L2P1, TNIK, ATP9A, KIF5C, KCNA2, KIF1B, OTOGL,
EPS15, RGS7BP, ITPR1, HCN1, TMEM132B, ST8SIA3, AAK1, PURA, HYDIN2, TMEM45A, MAP3K5, PIK3R1, GPRASP1, ARHGEF9, PSD3, CSRNP3, DLGAP1, SHC3, GABRB2, SMG1P1, TTLL7, AKT3, ADAM22, DMD, PRKACB,
FAM169A, CHL1, TRHDE, SULT1B1, CLSTN2, DOCK4, RASGRF2, ARHGAP32, TBC1D8B, KCNC2, UNC13A, RAPGEF2, SLC7A14, DNM3, PRKCB, FAM241A, KCNH5, FAM135B, MYO9A, ERBB4, CPEB3, CSMD3, MBNL2, RAPGEF5, RGPD6,
DMXL2, HECTD4, KIAA1328, ZDHHC23, GPR179, PEG3, HECW2, CAMSAP2, PTPRT, CLIP4, SECISBP2L, GLS, GPR61, ANKS1B, KSR2, TAOK1, KIF3A, ZNF831, IPCEF1, KIAA1549L, FLRT2, TACC1, PTPN11, ATP8A1, PRKAR1A,
ATP9B, DCLK1, RABGAP1L, BRAF, TRIM2, GABRG1, TANC2, ARAP2, CTB-127M13.1, SMG1P3, RALGAPA1, CIT, LMBRD2, BTBD8, VSTM2A, ATP2B1, UNC13C, NETO1, CNTN1, CFLAR, EPB41L2, HLF, CACNA2D1, MPRIP, LRRTM2,
ATP8A2, ANKRD36BP2, VPS13A, CACNA2D3, SV2B, TRANK1, CCDC144A, ABCA5, INPP4A, DYNC1H1, UHMK1, DOK6, C11orf87, FBXW7, RELCH, NAV3, EXOC6B, CACNA1B, SZT2, LNPEP, LMO7, GDA, PREPL, MAPK10, PPM1A,
CNKSR2, PJA2, CPEB4, KCNV1, LDLRAD4, PAK3, PLPPR4, OXR1, DNAJB14, NCKAP1, RORB, HECW1, RPAP2, ATRNL1, ADCY2, FMNL2, MTUS2, RIMBP2, MYRIP, CREG2, GRM7, CLVS2, JAKMIP3, ACSL6, RP11-556G22.1,
RYR3, LMTK2, CHRM3, NEBL, RP11-47I22.4, SORCS3, TSPYL2, PPP1R12B, AK5, RORA, CALM1, NAPB, RIMS2, OPCML, SLC1A2, MAP7, RGS7, TSPOAP1, ADGRL3, RAPGEF4, NRG3, CH17-472G23.4, IQCJ, PTPRB, ZNF365

Transcription factor: NFAT5 (nuclear factor of activated T cells 5)
